Organism: Mus musculus
Source: Enrichr library MGI Mammalian Phenotype Level 4 2024
Set type: genes associated with a phenotype
Resource: http://www.informatics.jax.org/

Genes (471):
a, Abca12, Abca5, Abhd17c, Abo, Abtb1, Adgrl3, Adgrl4, Adk, Adrb2, Afdn, Aff4, Ahdc1, Aif1l, Prg3, Ak7, Akap13, Alad, Aldh9a1, Alg6, Ambn, Amelx, Ankrd13c, Apbb2, Apcdd1,
Apobec1, Arhgap10, Arhgef2, Arih1, Arih2, Art1, Ascl5, Aspn, Atf2, Atf6b, Atg14, Atg7, Atn1, Atp1a1, Atp1b1, B2m, B4galt5, Baz2a, Bex3, Bloc1s6, Bmp6, Brca2, Brd9, Brwd1, Bst2,
Btbd8, Btg1, Bysl, C1qtnf1, C2cd3, Cacna2d2, Cand1, Capza1, Carmil3, Casp14, Casp2, Castor1, Cct5, Cd248, Cd5, Cdc7, Cdca7l, Cdh11, CDK11A, Cebpe, Celsr1, Chchd2, Chd5, Chd6, Chordc1,
Chrna2, Chrnd, Chst2, Chsy1, Chsy3, Chuk, Cib4, Clcnka, Clock, Clptm1, Clrn1, Cluh, Cndp2, Cnr1, Cnr2, Col17a1, Col1a2, Col3a1, Col5a1, Cox6b1, Cpne7, Cpq, Cpxm1, Crlf2, Crmp1,
Crx, Csmd3, Csnk2a2, Cst6, Ctps1, Cxcl17, Cxcr4, CYP21A1P, CYP2D6, Cyp7a1, Dact2, Dbi, Dct, Ddb1, Ddx6, Dkc1, Dlgap1, Dnajb7, Dnmbp, Dop1a, Drgx, Dusp8, Dync1li1, E2f2, Ebf1,
Ebf2, Eda, Edaradd, Edc3, Eef1d, Eif2a, Eif2s1, Endog, Enkur, Epha6, Eppin, Evc2, Extl3, Fa2h, Fah, Fam135a, Fam185a, Fam53a, Fam81a, Far2, Fat3, Fbn1, Fbn2, Fbxl3, Fbxo25,
Fbxo5, Fer, Fgd5, Fgf14, Fgf20, Fgfr1op2, Fgfr2, Fkbp4, Flt3, Fmo5, Fosb, Foxe3, Foxn1, Frem2, Fsd2, Fubp1, Fzd1, G2e3, Gabrg2, Gapvd1, Garem1, Gars1, Gas2l1, Gdap1, Gls2,
Glyr1, Gna15, Gnas, Gnaz, Gnptab, Golph3, Gp2, Gpcpd1, Gpd1, Gpr65, Gpsm1, Grik3, Gsdma, Gsr, Gzf1, H2BC10, Hacd1, Hdgfl3, Hif1an, Hk3, Hook1, Hook2, Hr, Hs3st3b1, Ifi204,
Ifit3, Ifngr1, Ighmbp2, Iglon5, Il17ra, Il22, Ilrun, Ing4, Inpp5j, Itgb4, Itgb6, Itpr3, Katnal1, Kcna5, Kcnh6, Kcnh8, Kcnn4, Kdm3a, Kdm3b, Kif13a, Kif9, Klhdc2, Klhl1, Krt1, Krt10,
Krt27, Krt72, Krtap17-1, L3mbtl3, Lama4, Lamb3, Lamc2, Lamp3, Larp1, Larp6, Lbr, Lgi3, Lgr6, Lhfpl6, Tbx1, Lmna, Lmod3, Loricrin, Lox, Lrig1, Lrig3, Lrrtm1, Lrrtm2, Ltbp4, Luc7l,
Lypd6, Lyst, Mapkapk3, Marchf2, Marchf3, Pcm1, Mc3r, Meak7, Meis3, Metrn, Mettl14, Mfng, Mgrn1, Mgst2, Mical2, Mid2, Mink1, Mki67, Mllt10, Mllt6, Mmp2, Mogat2, Mov10, Mplkip, Mpz,
Mrap, Msh3, Mtap, Mthfd2l, Muc5b, Naa10, Naa25, Nans, Nav1, Nav2, Ncf1, Nck1, Ncoa2, Drg1, Nelfa, Nexmif, Nfe2l2, Nfkbiz, Niban1, Nin, Nnmt, Npas2, Nphp1, Nsrp1, Nt5c3,
Nucb1, Nudt19, Oprl1, Osbp, Otogl, P3h1, Pabir2, Pabpc5, Padi4, Pbk, Pck2, Pcnp, Pcnt, Pdcd6ip, Pdk2, Pdlim7, Pds5a, Pdxdc1, Pebp1, Pfkm, Pgap6, Phactr1, Phka1, Phrf1, Pign,
Pja1, Pja2, Pla2g4e, Plcb1, Plce1, Plekha5, Pllp, Plppr5, Pnkp, Pnpla1, Pof1b, Pole2, Polr3d, Popdc1, Ppfibp2, Ppil1, Ppl, Pramex1, Prdm5, Prdm8, Prg4, Prr9, Prss33, Prss35, Psmb11,
Ptchd4, Ptp4a1, Ptp4a2, Ptprz1, Pum1, Pxk, Qars1, Rab2a, Rab39b, Rad54l2, Rbm22, Reln, Rhbdl1, Rnase1, Rnd2, Rnf135, Rnf14, Rnf168, Rnf43, Rnf5, Rpl12, Rttn, Runx2, Rxra, Ryk,
Sack1d, Sacs, Sall3, Cd36, Scd1, Scfd1, Shank1, Shisal1, Shroom2, Six1, Sla2, Slc10a1, Slc11a1, Slc12a5, Slc17a9, Slc22a7, Slc27a3, Slc29a3, Slc30a2, Slc30a4, Slc36a1, Slc38a7, SLCO1B1, Smg6, Smo,
Smpdl3a, Xdh, Sowaha, Sox14, Sox21, Sphk1, Spred1, Spred2, Spz1, Srd5a2, Srr, Ssr1, Sstr2, Stim1, Sult1a1, Syce2, TAAR8, Taco1, Taf15, Tagln2, Tanc1, Taok1, Tbk1, Tceal3, Tedc1,
Thbs2, Thnsl2, Thop1, Timp4, Tiparp, Tle4, Tmcc2, Tmem11, Tmem163, Tmem184b, Tmem74, Tmprss6, Tmsb4x, Tnfrsf11b, Tnfrsf1a, Tnfsf8, Tnni2, Top2a, TP63, Tph2, Trak2, Trappc1, Trim16, Trp53inp2, Tsnax,
Tspan32, Tyro3, Ubtf, Uck2, Unc5cl, Usp29, VNN3P, Vps4a, Vrk3, Vstm2a, Wdr11, Xaf1, Xk, Xpo5, Ywhaz, Zc2hc1a, Zc3h8, Zfp451, Zfp474, ZNF226, ZNF644

Gene set: Abnormal Skin Morphology MP:0002060
